Relations of Homo sapiens ITGBL1 in MSigDB transcription factor motif sets, through Pathway Commons

ITGBL1 has its expression controlled by CEBPD; FOXF2; FOXJ1; HOXA4; IRF1; MEF2A; NR3C1; SP1; TAL1; TCF3; TCF4; TEF; VSX1; ZEB1.